# regulation of interleukin-10 production

Organism: Sus scrofa
Source: Gene Ontology annotations
Aspect: biological process
Evidence codes: IEA electronic annotation

Any process that modulates the frequency, rate, or extent of interleukin-10 production.

Genes annotated directly (1):
- CD47 (CD47 molecule): involved in, IEA

Further genes annotated to more specific terms (27):
- AGER (advanced glycosylation end-product specific receptor)
- CD274 (CD274 molecule)
- CD28 (CD28 molecule)
- CD40LG (CD40 ligand)
- CLEC7A (C-type lectin domain containing 7A)
- DLL1 (delta like canonical Notch ligand 1)
- F2RL1 (F2R like trypsin receptor 1)
- FOXP3 (forkhead box P3)
- HSPD1 (heat shock protein family D (Hsp60) member 1)
- IL12B (interleukin 12B)
- IL13 (interleukin 13)
- IL23A (interleukin 23 subunit alpha)
- IL23R (interleukin 23 receptor)
- IL4 (interleukin 4)
- IL6 (interleukin 6)
- INAVA (innate immunity activator)
- IRF4 (interferon regulatory factor 4)
- ISG15 (ISG15 ubiquitin like modifier)
- PLCG2 (phospholipase C gamma 2)
- SYK (spleen associated tyrosine kinase)
- THBS1 (thrombospondin 1)
- TIGIT (T cell immunoreceptor with Ig and ITIM domains)
- TLR4 (toll like receptor 4)
- TLR9 (toll like receptor 9)
- TREM2 (triggering receptor expressed on myeloid cells 2)
- TRIB2 (tribbles pseudokinase 2)
- TYROBP (transmembrane immune signaling adaptor TYROBP)

Identifier: GO:0032653
Synonyms: regulation of IL-10 production
Parent terms: is a regulation of cytokine production
Regulates: regulates interleukin-10 production
Child terms with annotated genes: negative regulation of interleukin-10 production (10); positive regulation of interleukin-10 production (20)
